Organism: Homo sapiens
Source: CellMarker 2.0
Tissue: Blood
Condition: Head And Neck Squamous Cell Carcinoma

Marker genes (1):
- CD44 (CD44 molecule (IN blood group)): experiment (PMID 23563306)

Cell type: Cancer stem cell, Blood, Head And Neck Squamous Cell Carcinoma
Papers: SDF-1-CXCR4 axis: cell trafficking in the cancer stem cell niche of head and neck squamous cell carcinoma. Oncology reports 2013 (PMID 23563306)
